Organism: Homo sapiens
Source: Harmonizome dataset CORUM Protein Complexes
Set type: protein complex
Association: protein-protein complex associations from curated complexes
Measurement: association by literature curation

Genes (7):
- CHTF18 (chromosome transmission fidelity factor 18)
- CHTF8 (chromosome transmission fidelity factor 8)
- DSCC1 (DNA replication and sister chromatid cohesion 1)
- RFC2 (replication factor C subunit 2)
- RFC3 (replication factor C subunit 3)
- RFC4 (replication factor C subunit 4)
- RFC5 (replication factor C subunit 5)

Gene list: CTF18-cohesion-RFC complex
Link: http://mips.helmholtz-muenchen.de/genre/proj/corum/complexdetails.html?id=2804
